Organism: Homo sapiens
Source: Harmonizome dataset WikiPathways Pathways 2024
Set type: pathway
Association: protein-pathway associations from curated pathways
Measurement: association by literature curation

Genes (55):
ABL1, ACTB, ACTG1, ARHGEF2, ARPC1A, ARPC1B, ARPC2, ARPC3, ARPC4, ARPC5, ARPC5L, CD14, CDC42, CDH1, CLDN1, CTNNB1, CTTN, EZR, FYN, HCLS1, ITGB1, KRT18, LY96, NCK1, NCK2,
NUCLEOLIN, OCLN, PRKCA, RHOA, ROCK1, ROCK2, TLR4, TLR5, TUBA1A, TUBA1B, TUBA1C, TUBA3C, TUBA3D, TUBA3E, TUBA4A, TUBA8, TUBAL3, TUBB, TUBB1, TUBB2A, TUBB2B, TUBB3, TUBB4A, TUBB4B, TUBB6,
TUBB8, WAS, WASL, YWHAQ, YWHAZ

Set: Pathogenic Escherichia coli infection
Link: https://www.wikipathways.org/pathways/WP2272.html
